Organism: Homo sapiens
Source: Harmonizome dataset HPO Gene-Disease Associations
Set type: phenotype
Association: gene-phenotype associations by mapping disease genes to disease phenotypes
Measurement: association by data aggregation

Genes (4):
APOE, APP, GATA1, PSEN1

Gene list: alzheimer disease
A tauopathy that results in progressive memory loss, impaired thinking, disorientation, and changes in personality and mood starting and leads in advanced cases to a profound decline in cognitive and physical functioning and is marked histologically by the degeneration of brain neurons especially in the cerebral cortex and by the presence of neurofibrillary tangles and plaques containing beta-amyloid. It is characterized by memory lapses, confusion, emotional instability and progressive loss of mental ability. (Human Disease Ontology, DOID_10652)
Link: http://compbio.charite.de/hpoweb/showterm?id=HP:0002511
